intracellular amino acid homeostasis
Rattus norvegicus, Gene Ontology annotations

A homeostatic process involved in the maintenance of a steady state level of amino acids within a cell.

Identifier: GO:0080144
Synonyms: cellular amino acid homeostasis
Parent terms: is a intracellular chemical homeostasis
Child terms with annotated genes: intracellular aspartate homeostasis (1); intracellular glutamate homeostasis (10)
Aspect: biological process
Evidence codes: IBA biological aspect of ancestor; IEA electronic annotation; IMP mutant phenotype; ISO sequence orthology; ISS sequence or structural similarity

Genes annotated directly (5):
- Atg7 (autophagy related 7): acts upstream of or within, ISO
- Slc38a3 (solute carrier family 38, member 3): involved in, ISS; IEA; ISO
- Slc66a1 (solute carrier family 66 member 1): involved in, IMP PMID:23169667; IBA; IEA; ISO
- Tmem44 (transmembrane protein 44): involved in, IBA
- Tpp2 (tripeptidyl peptidase 2): involved in, ISO

Further genes annotated to more specific terms (10):
- Acacb (acetyl-CoA carboxylase beta)
- Fmr1 (fragile X messenger ribonucleoprotein 1)
- Gls (glutaminase)
- Grm2 (glutamate metabotropic receptor 2)
- Kctd7 (potassium channel tetramerization domain containing 7)
- Nags (N-acetylglutamate synthase)
- Nr1h4 (nuclear receptor subfamily 1, group H, member 4)
- Slc1a1 (solute carrier family 1 member 1)
- Slc25a12 (solute carrier family 25 member 12)
- Slc7a11 (solute carrier family 7 member 11)
